Organism: Homo sapiens
Source: Orphanet rare diseases and associated genes

Associated genes (1):
- ATXN2 (ataxin 2): disease-causing germline mutation(s)

Disease: Spinocerebellar ataxia type 2
Spinocerebellar ataxia type 2 (SCA2) is a subtype of type I autosomal dominant cerebellar ataxia (ADCA type I) characterized by truncal ataxia, dysarthria, slowed saccades and less commonly ophthalmoparesis and chorea.
Identifier: ORPHA:98756
Parent terms: is a Autosomal dominant cerebellar ataxia type I; is a Huntington disease-like syndrome; is a Rare genetic brainstem or cerebellar disorder with ophthalmic involvement as a major feature; is a Rare brainstem or cerebellar disorder with ophthalmic involvement as a major feature
